amyotrophic lateral sclerosis type 4
Mus musculus, Alliance of Genome Resources disease annotations

An amyotrophic lateral sclerosis with juvenile onset that has material basis in mutation in the SETX gene on chromosome 9.

Identifier: DOID:0060196
Synonyms: ALS 4; ALS4; amyotrophic lateral sclerosis 4; dHMN with upper motor neuron signs; distal hereditary motor neuronopathy with pyramidal features; distal hereditary motor neuropathy with pyramidal features
Parent terms: is a Juvenile Amyotrophic Lateral Sclerosis
Evidence codes: IEA electronic annotation; TAS traceable author statement

Associated genes (1):
- Setx (senataxin): implicated, TAS (Setx<tm1.1Als>) PMID:29725819 | implicated via orthology, IEA based on SEN1 (Sce), SETX (Hsa)
